Organism: Mus musculus
Source: MSigDB 2026.2.Mm, Mammalian Phenotype Ontology

Members (86):
- Abl1 (Abl proto-oncogene 1, non-receptor tyrosine kinase)
- Acta1 (actin alpha 1, skeletal muscle)
- Aph1a (aph1 homolog A, gamma secretase subunit)
- Arhgap26 (Rho GTPase activating protein 26)
- Cacna1s (calcium channel, voltage-dependent, L type, alpha 1S subunit)
- Capn6 (calpain 6)
- Cav3 (caveolin 3)
- Cert1 (ceramide transporter 1)
- Col6a1 (collagen, type VI, alpha 1)
- Col6a3 (collagen, type VI, alpha 3)
- Creb1 (cAMP responsive element binding protein 1)
- Cxcr4 (C-X-C motif chemokine receptor 4)
- Disp1 (dispatched RND transporter family member 1)
- Dll1 (delta like canonical Notch ligand 1)
- Dll3 (delta like canonical Notch ligand 3)
- Dmd (dystrophin, muscular dystrophy)
- Dmrt2 (doublesex and mab-3 related transcription factor 2)
- Dock1 (dedicator of cytokinesis 1)
- Dusp1 (dual specificity phosphatase 1)
- Ep300 (E1A binding protein p300)
- Epc1 (enhancer of polycomb homolog 1)
- Fgfrl1 (fibroblast growth factor receptor-like 1)
- Flnc (filamin C, gamma)
- Foxk1 (forkhead box K1)
- Frem1 (Fras1 related extracellular matrix protein 1)
- Fxr1 (FMR1 autosomal homolog 1)
- Gab1 (growth factor receptor bound protein 2-associated protein 1)
- Idua (iduronidase, alpha-L)
- Itgb1 (integrin beta 1 (fibronectin receptor beta))
- Kdm6a (lysine (K)-specific demethylase 6A)
- Kif7 (kinesin family member 7)
- Kmt2a (lysine (K)-specific methyltransferase 2A)
- Lats2 (large tumor suppressor 2)
- Lbx1 (ladybird homeobox 1)
- Lgals1 (lectin, galactose binding, soluble 1)
- Lmna (lamin A)
- Lox (lysyl oxidase)
- Mapk14 (mitogen-activated protein kinase 14)
- Mecom (MDS1 and EVI1 complex locus)
- Meg3 (maternally expressed 3)
- Meox2 (mesenchyme homeobox 2)
- Mesp2 (mesoderm posterior 2)
- Met (met proto-oncogene, receptor tyrosine kinase)
- Mgat2 (mannoside acetylglucosaminyltransferase 2)
- Msgn1 (mesogenin 1)
- Myf5 (myogenic factor 5)
- Myf6 (myogenic factor 6)
- Myh10 (myosin, heavy polypeptide 10, non-muscle)
- Myh3 (myosin, heavy polypeptide 3, skeletal muscle, embryonic)
- Mymk (myomaker, myoblast fusion factor)
- Mymx (myomixer, myoblast fusion factor)
- Myod1 (myogenic differentiation 1)
- Myof (myoferlin)
- Myog (myogenin)
- Nedd4 (neural precursor cell expressed, developmentally down-regulated 4)
- Nf1 (neurofibromin 1)
- Nkx2-5 (NK2 homeobox 5)
- Nmnat2 (nicotinamide nucleotide adenylyltransferase 2)
- Pax1 (paired box 1)
- Pax3 (paired box 3)
- Pdgfra (platelet derived growth factor receptor, alpha polypeptide)
- Pitx2 (paired-like homeodomain transcription factor 2)
- Pls3 (plastin 3 (T-isoform))
- Prdm1 (PR domain containing 1, with ZNF domain)
- Prmt7 (protein arginine N-methyltransferase 7)
- R3hdml (R3H domain containing-like)
- Rbl2 (RB transcriptional corepressor like 2)
- Rela (Rela proto-oncogene, NFKB subunit)
- Ripply2 (ripply transcriptional repressor 2)
- Rtel1 (regulator of telomere elongation helicase 1)
- Ryr1 (ryanodine receptor 1, skeletal muscle)
- Six1 (sine oculis-related homeobox 1)
- Slit3 (slit guidance ligand 3)
- Slk (STE20-like kinase)
- Sox15 (SRY (sex determining region Y)-box 15)
- Taf7l (TATA-box binding protein associated factor 7 like)
- Tbx1 (T-box 1)
- Tcf15 (transcription factor 15)
- Tmem182 (transmembrane protein 182)
- Tmsb4x (thymosin, beta 4, X chromosome)
- Trim72 (tripartite motif-containing 72)
- Trio (triple functional domain (PTPRF interacting))
- Twist1 (twist basic helix-loop-helix transcription factor 1)
- Wdr19 (WD repeat domain 19)
- Wnt10b (WNT family member 10B)
- Wt1 (WT1 transcription factor)

Gene list: MP_ABNORMAL_MUSCLE_DEVELOPMENT
any anomaly in the differentiation of muscle tissue
Exact source: MP:0000733
